Organism: Saccharomyces cerevisiae S288C
Source: Saccharomyces Genome Database phenotype annotations

Genes whose perturbation gives this phenotype (1):
- TOS3 (serine/threonine protein kinase TOS3): null, classical genetics, 10 days incubation in rich medium containing glucose PMID:15879520

Phenotype: survival rate in stationary phase: normal
The rate of survival in liquid stationary phase cultures.
